Organism: Sus scrofa
Source: Gene Ontology annotations
Aspect: biological process
Evidence codes: IEA electronic annotation; ISS sequence or structural similarity

Genes annotated directly (2):
- OSR1 (odd-skipped related transcription factor 1): involved in, IEA
- WT1 (WT1 transcription factor): involved in, ISS

GO term: posterior mesonephric tubule development
The progression of the posterior mesonephric tubule over time, from its initial formation to the mature structure. The posterior mesonephric tubule is an epithelial tube that is part of the mesonephros.
Identifier: GO:0072166
Parent terms: is a mesonephric tubule development
Child terms with annotated genes: specification of posterior mesonephric tubule identity (1)
